# ZNF552 (zinc finger protein 552)

Organism: Homo sapiens
Source: ChEA3, ARCHS4 co-expression library
Content: the 300 genes whose expression follows the factor's most closely across public RNA-seq samples

Co-expressed genes (300):
TRPS1, MED22, CCDC183, ZNF587, PRLR, CREB3L4, ZNF814, PIAS3, MPV17L, GNB1, EHMT1, POLR2J3, ABCC11, ZNF587B, TTC6, SFXN2, CCDC125, SOX13, N4BP2L2, CEP126, TCEANC2, GRHL2, TRPV1, MDM4, CALM3,
ANKEF1, FOXA1, FAM168B, YWHAG, PXMP4, SACK1F, CYP4Z2P, ABCD1P5, HCAR1, BNIPL, IQANK1, ATP8A2P1, FSCN1, CLSTN1, SLC25A16, ZNF793, CBX3P9, ANKRD30A, ZNF33A, LHFPL5, MAP7D1, C5AR2, PRKACG, RPS6KA5, NFE2L1,
CFLAR, ZNF891, APP, RRM2P2, MLPH, NELFB, MAP4, SMG1P1, SERPINA6, TIMP2, NCS1, VN1R53P, TMEM184A, VIM, CA5A, TIGD1, ZNF562, CLIP2, NLGN2, YBX1, GTF2IP7, VAV3, FKBP10, ZC3H7B, DCTN1,
ESR1, USP5, CST9, GDI1, FGF6, PKM, FRK, SLC22A25, ACOT11, RASEF, TTC39A, SDF4, ZNF506, TMEM116, RPAP2, PROM2, B4GALT2, GANAB, SREBF2, RAD51D, FAM221A, SYDE1, HELB, BCAS4, ZBTB8B,
ENOSF1, MGAT4B, NLRP12, SBF1, CDC42BPB, CLN3, DKK3, PGR, TTYH3, SLC35E3, AZGP1, CD81, U2AF2, OR7D2, CNKSR3, AP4S1, PIP5K1C, GALNT2, MTSS2, TMC4, CAVIN1, ZNF358, KLF8, GATA3, TCF23,
LMNB2, MEGF8, PRKCSH, GOLGA2P5, SPATA6L, UBE2M, GHRL, XBP1, PLEKHM2, PMS2, DMC1, ZNF19, CFAP69, TTC16, ZNF431, ZNF101, LLGL1, ARHGEF25, RERG, ATN1, FSIP2, CLIC4, TMEM213, ACKR2, GIT1,
ZNF850, ZBTB37, ELAPOR1, ATOSA, CENPB, SLC60A2, ATP9B, TRIM73, TNPO2, TPM4, MXRA7, ARHGEF38, OR10J3, PDE12, ALPK1, ZNF445, FTH1P10, CLN5, OLA1P3, MRC2, SH2D3A, CCL28, GALNT6, ABL1, TLCD2,
RDH13, SCRN1, CTIF, WDPCP, CDHR4, NACC1, CPAMD8, NOMO2, ZBTB3, NAT1, KIAA1328, MINK1, TMEM154, HNRNPUL2, PIGP, TSLIG3C, FTH1P23, GTF2IRD2, MTPN, VAT1, CCDC122, ABCC12, CYP4F8, ODF2L, MIPOL1,
AGO3, FLNA, SZRD1, BTBD2, CRCP, TOR1AIP2, CORO2A, HDAC1P1, WTIP, ZNF8, ZNF37BP, PHC3, RAC1P9, GANC, XPNPEP3, SNX12, ZNF320, BAG6, NT5DC2, MLLT1, PLEKHM1P1, KIR3DX1, SMIM14, ZNF713, KIRREL1,
ZNF785, AP1S1, STAG3L2, AZGP1P1, PTGR2, ZNF969P, LAMP1, STAG3L5P, ZNF774, NUCB1, SMG1, PKD1L2, ZNG1A, FAM228B, YKT6, ZBTB25, OCLN, TCEANC, MORN3, CRTAP, MEFV, PRPF19, SNUPN, PTMS, SLC25A23,
SERPINH1, KLC2, PPP5D1P, HMGA1P3, MSH4, AKR1B15, MORN4, CA5B, PFKP, ZNF440, TLE5, ERVW-1, NPFFR1, EEF2, SKI, GABPB2, KMT2C, CTDNEP1, TMEM212, MPRIP, HNRNPUL1, CAPNS1, STAG3L3, MARVELD3, ESRP2,
RNF187, ARHGDIA, SLC35A3, PLOD1, ASB3, CABP4, CNNM3, GPC1, TCAF2, DMAC2L, SND1, PRRC2A, ATP1A1, PATJ, BLOC1S6, PCSK7, PPP1R14B, ZNF626, GK5, NIBAN2, SPDEF, CATSPERB, GNA12, PLPP5, DLG4
